lipoprotein particle
Macaca mulatta, Gene Ontology annotations

A spherical particle containing non-covalently associated proteins and lipids. Examples are plasma lipoprotein particles which transport lipids in the blood or lymph.

Identifier: GO:1990777
Parent terms: is a protein-lipid complex
Child terms with annotated genes: plasma lipoprotein particle (20)
Aspect: cellular component
Evidence codes: IEA electronic annotation

Genes annotated directly (1):
- APOE (apolipoprotein E): part of, IEA

Further genes annotated to more specific terms (19):
A0A5F8AAQ7, APOA1, APOA2, APOA4, APOA5, APOB, APOC1, APOC1A, APOC2, APOC4, APOH, APOM, CETP, CLU, LCAT, PCYOX1, PLA2G7, PLTP, PON1
